negative regulation of myoblast fusion
Macaca mulatta, Gene Ontology annotations

Any process that stops, prevents or reduces the frequency, rate or extent of myoblast fusion.

Identifier: GO:1901740
Synonyms: down regulation of myoblast fusion; down-regulation of myoblast fusion; downregulation of myoblast fusion
Parent terms: is a negative regulation of syncytium formation by plasma membrane fusion; is a regulation of myoblast fusion
Regulates: negatively regulates myoblast fusion
Aspect: biological process
Evidence codes: IEA electronic annotation

Genes annotated directly (2):
- TMEM182 (transmembrane protein 182): involved in, IEA
- CFLAR (CASP8 and FADD like apoptosis regulator): involved in, IEA
